Curated gene-disease associations, Comparative Toxicogenomics Database
Organism: Homo sapiens

Giant Axonal Neuropathy: GAN (OMIM 256850)
Giant Axonal Neuropathy, Autosomal Dominant: DCAF8 (OMIM 610100)
Giant Cell Tumor of Bone: H3-3A (PMID 24162739)
Giant Cell Tumor of Tendon Sheath: HNF1B (PMID 39887605)
Gilbert Disease: UGT1A (PMID 22213127); UGT1A1 (PMID 10421657, 15180166, 15297419)
Gingival Hyperplasia: FGF7 (PMID 11023675); PDGFB (PMID 8708960)
Gingival Hypertrophy: ANTXR2 (PMID 12973667, 14508707)
Gingivitis: TNFRSF8 (PMID 9379333)
Gitelman Syndrome: SLC12A3 (PMID 10561751)
Glanzmann Thrombasthenia, Autosomal Dominant: ITGA2B (OMIM 187800)
Glaucoma 1, Open Angle, A: MYOC (OMIM 137750)
Glaucoma 1, Open Angle, F: ASB10 (OMIM 603383)
Glaucoma 1, Open Angle, G: WDR36 (OMIM 609887)
Glaucoma 1, Open Angle, H: EFEMP1 (OMIM 611276)
Glaucoma 1, Open Angle, O: NTF4 (OMIM 613100)
Glaucoma 3, Primary Congenital, A: CYP1B1 (OMIM 231300)
Glaucoma 3, Primary Congenital, D: LTBP2 (OMIM 613086)
Glaucoma 3, primary infantile, B: CYP1B1 (OMIM 600975); LTBP2 (OMIM 600975); TEK (OMIM 600975)
Glomerulopathy with fibronectin deposits: FN1 (OMIM 601894)
Glomus vagale tumors: GLMN (OMIM 138000)
Glucagonoma: MEN1 (PMID 17961653)
Glucocorticoid Deficiency 2: MRAP (OMIM 607398)
Glucocorticoid Receptor Deficiency: NR3C1 (OMIM 615962)
Glucocorticoid-Remediable Aldosteronism: CYP11B1 (PMID 1472060, 1731223); CYP11B2 (PMID 1472060, 1731223)
Glucose Metabolism Disorders: NR3C1 (PMID 29802709)
Glucose-Galactose Malabsorption: SLC5A1 (OMIM 606824)
Glucosephosphate Dehydrogenase Deficiency: G6PD (PMID 10666231, 4125296, 4728291)
Glut1 Deficiency Syndrome: SLC2A1 (PMID 10980529, 11603379, 17489814, 9462754)
Glutamate formiminotransferase deficiency: FTCD (OMIM 229100)
Glutamine deficiency, congenital: GLUL (PMID 16267323)
Glutaric Acidemia I: GCDH (PMID 10759157, 25204480)
Glutaric Aciduria III: SUGCT (OMIM 231690)
Glutathione Peroxidase Deficiency, Hemolytic Anemia possibly due to: GPX1 (OMIM 614164)
Glutathione synthetase deficiency: GSS (OMIM 266130)
Glutathionuria: GGT1 (OMIM 231950)
Glycogen Storage Disease: GYG1 (PMID 20357282); PHKA2 (PMID 7711737)
Glycogen Storage Disease 0, Liver: GYS2 (OMIM 240600)
Glycogen Storage Disease 0, Muscle: GYS1 (OMIM 611556)
Glycogen Storage Disease IB: SLC37A4 (OMIM 232220)
Glycogen Storage Disease IC: SLC37A4 (OMIM 232240)
